GO term: nuclear migration
Species: Homo sapiens
Database: Gene Ontology annotations
Description: The directed movement of the nucleus to a specific location within a cell.
Identifier: GO:0007097
Synonyms: establishment of position of nucleus; nuclear movement; nuclear positioning; nucleus migration; nucleus positioning; positioning of nucleus
Parent terms: is a intracellular transport; is a nucleus localization; is a establishment of organelle localization
Child terms with annotated genes: interkinetic nuclear migration (3); nuclear migration along microtubule (6); nuclear migration along microfilament (2)
Aspect: biological process
Evidence codes: IBA biological aspect of ancestor; IEA electronic annotation; IMP mutant phenotype; TAS traceable author statement

Genes annotated directly (5):
- NHERF1 (NHERF family PDZ scaffold protein 1): involved in, IMP (occurs in intestinal epithelial cell; happens during gland morphogenesis; happens during establishment of epithelial cell apical/basal polarity) PMID:24862762
- NUDC (nuclear distribution C, dynein complex regulator): involved in, IEA
- PAFAH1B1 (platelet activating factor acetylhydrolase 1b regulatory subunit 1): involved in, IEA
- SUN2 (Sad1 and UNC84 domain containing 2): involved in, TAS PMID:10508607
- SYNE2 (spectrin repeat containing nuclear envelope protein 2): involved in, IMP PMID:20724637; IBA; IEA

Genes annotated directly: involved in, IBA (11):
CLMN, DCTN1, DYNC1H1, LMNA, LMNB1, LMNB2, SYNE1, SYNE3, TACC1, TACC2, TACC3

Further genes annotated to more specific terms (8):
ACTR1A ACTR1B DCTN2 DOCK7 HOOK3 PCM1 SUN1 TMEM201
